Organism: Homo sapiens
Source: Harmonizome dataset GeneRIF Biological Term Annotations
Set type: biological term
Association: gene-biological term associations from literature-supported statements describing functions of genes
Measurement: association by literature curation

Genes (83):
INS, COL7A1, SAA1, PLG, MMP14, SERPINF1, ELN, APOE, PMEL, CRYAA, MAPT, CDSN, TTR, HSPE1, SQSTM1, MMP13, RANBP2, APOA1, SAA4, FGA, ELANE, APOC2, IGL, SIRT6, COL25A1,
TP53, PRELP, CSN2, ACP3, MFGE8, TLR1, MYOC, H1-2, ATXN3, IGKC, ROCK1, LYZ, IGK, LOXL1, APP, COL6A5, PCSK1N, COL2A1, CRYGD, S100A9, HSPD1, TARDBP, COL6A6, B2M, RELN,
HTT, HSPB1, C1QA, BCHE, FN1, CFH, VTN, IAPP, TGFBI, SOD1, PTMA, APOD, BACE2, APCS, CALB2, CASP3, SNCA, COL6A3, PRNP, YBX1, C4BPA, DEFA6, CSTB, DCN, CSTA,
COL16A1, COL4A5, CRYAB, GCG, MATN3, TLR2, GSN, ALB

Set: fibrils
